# PMC4490940 F10

Organism: Homo sapiens
Source: Enrichr library PFOCR Pathways 2023
Set type: genes read from a pathway figure of a published paper
Resource: https://pfocr.wikipathways.org/

Genes (10):
- GRB2 (growth factor receptor bound protein 2)
- EGFR (epidermal growth factor receptor)
- CD2 (CD2 molecule)
- GAB2 (GRB2 associated binding protein 2)
- MMP2 (matrix metallopeptidase 2)
- SRC (SRC proto-oncogene, non-receptor tyrosine kinase)
- SRF (serum response factor)
- MMP9 (matrix metallopeptidase 9)
- ELK1 (ETS transcription factor ELK1)
- HBEGF (heparin binding EGF like growth factor)

Study: PMC4490940
